METHAMPHETAMINE
Homo sapiens, DSigDB

Evidence: approved drug, PubChem bioassay activity

Targets (1):
- TAAR1 (trace amine associated receptor 1): EC50 1.3 uM; EC50 1.5 uM
